Organism: Homo sapiens
Source: Alliance of Genome Resources disease annotations
Evidence codes: IAGP association of genotype and phenotype

Associated genes (1):
- SLC5A7 (solute carrier family 5 member 7): implicated, IAGP

Disease: autosomal dominant distal hereditary motor neuronopathy 7
An autosomal dominant distal hereditary motor neuronopathy that is characterized by slowly progressive distal atrophy and weakness affecting first the upper limbs and later the lower limbs and vocal cord paresis and that has material basis in heterozygous mutation in the SLC5A7 gene on 2q12.3.
Identifier: DOID:0111199
Synonyms: dHMN7; DHMN7A; DHMNVP; DHMNVPy; distal hereditary motor neuronopathy, Harding type VIIA; distal hereditary motor neuronopathy type 7
Parent terms: is a autosomal dominant distal hereditary motor neuronopathy; is a motor peripheral neuropathy; is a Vocal Cord Paralysis
